Organism: Homo sapiens
Source: Enrichr library PFOCR Pathways 2023
Set type: genes read from a pathway figure of a published paper
Resource: https://pfocr.wikipathways.org/

Genes (32):
G6PD, TSC2, EIF4E, ACO1, GAPDH, FLNB, PGD, OGDH, ENO1, MYC, PGK1, RPIA, PDHA1, MDH1, IDH1, G6PDX, CS, SDHA, ENO1B, TKT, GPI, IRS1, HK1, PDK1, DLST,
FH, PGLS, GAPDH-PS15, SUCLG2, RHEB, TALDO1, PIGQ

Set: PMC5501892 F2
Study: PMC5501892
